microRNA set: Hepatitis e virus infection
Species: Homo sapiens
Database: miEAA, MNDR precursor

microRNAs (2):
hsa-mir-222, hsa-mir-221
